Organism: Caenorhabditis elegans
Source: WormEnrichr library GO Cellular Component AutoRIF
Set type: genes linked to the term through PubMed papers that mention both

Genes (12):
rme-8, dnj-25, rab-7, rab-5, rme-4, ric-19, ehs-1, rme-6, dyn-1, rme-1, tbc-8, rab-35

Gene set: clathrin-coated vesicle (GO:0030136)
